Cytochrome bc1 complex cytochrome b subunit (qcrB)
Therapeutic Target Database, preclinical target

Gene: qcrB
Synonyms: Cytochrome bc1 reductase complex subunit QcrB; Ubiquinol--cytochrome c reductase cytochrome b subunit
Class: Cytochrome b family
EC number: EC 7.1.1.8
Function: Cytochrome b subunit of the cytochrome bc1 complex, an essential component of the respiratory electron transport chain required for ATP synthesis. The bc1 complex catalyzes the oxidation of ubiquinol and the reduction of cytochrome c in the respiratory chain. The bc1 complex operates through a Q-cycle mechanism that couples electron transfer to generation of the proton gradient that drives ATP synthesis. The cytochrome b subunit contains two ubiquinol reactive sites: the oxidation (QP) site and the reduction (QN) site. {ECO:0000305, ECO:0000305|PubMed:23913123, ECO:0000305|PubMed:26158909}.

Drugs by highest clinical status
Preclinical: TB47
